Organism: Homo sapiens
Source: Enrichr library Virus-Host PPI P-HIPSTer 2020
Set type: human proteins that interact, or are predicted to interact, with a virus or viral protein
Resource: http://phipster.org/

Genes (12):
- CDK2 (cyclin dependent kinase 2)
- YWHAG (tyrosine 3-monooxygenase/tryptophan 5-monooxygenase activation protein gamma)
- YWHAE (tyrosine 3-monooxygenase/tryptophan 5-monooxygenase activation protein epsilon)
- RB1 (RB transcriptional corepressor 1)
- YWHAH (tyrosine 3-monooxygenase/tryptophan 5-monooxygenase activation protein eta)
- SFN (stratifin)
- RBL2 (RB transcriptional corepressor like 2)
- ATM (ATM serine/threonine kinase)
- YWHAQ (tyrosine 3-monooxygenase/tryptophan 5-monooxygenase activation protein theta)
- YWHAB (tyrosine 3-monooxygenase/tryptophan 5-monooxygenase activation protein beta)
- YWHAZ (tyrosine 3-monooxygenase/tryptophan 5-monooxygenase activation protein zeta)
- BRCA1 (BRCA1 DNA repair associated)

Set: Human betaherpesvirus 5 multifunctional expression regulator (gene: UL69)
